Organism: Homo sapiens
Source: PanglaoDB
Organ: Brain
Germ layer: Ectoderm

Canonical markers (38):
AGR2, ALDOC, APOD, ASPA, BCAS1, CADM4, CCN3, CD82, CLDN19, CMTM5, CNP, CRYAB, CTHRC1, EGFL8, GFAP, GFRA3, GPR37L1, ITGB4, KCNA1, MAG, MATN2, MPZ, NDRG1, NGFR, NRN1,
OLIG1, PLP1, PMP22, POU3F1, PRX, RXRG, S100B, SCN7A, SEMA3B, SEPTIN9, SOX10, STMN1, TAGLN

Other markers (9):
ART3 BAG3 BCHE LAMC1 LGI4 NF2 NPY NTRK1 TST

Cell type: Schwann cells
